Organism: Homo sapiens
Source: ChEA3 tissue library, skin
Content: genes co-expressed with the factor in samples of this tissue

Co-expressed genes (300):
RP11-71C5.2 ASS1P2 RP11-347C12.12 VN1R107P EFCAB9 CIMAP1C RP11-752G15.4 RCSD1 RAF1P1 TMC8 RP11-4M23.7 CLDN22 IL21R AKNA ATP5MKP1 SPN NLRC3 PTPN7 RASAL3 ACAP1 RP11-96C23.11 MUSK PEBP1P3 IL2RG ITK
TCF7 AC004945.1 OR2A42 STIMATE-MUSTN1 ITGAL TRAF3IP3 MYO1G FYB1 CD84 CD28 LAT UBASH3A NLRC5 PLA2G2D TRAJ7 ZC3H12D RP11-274J15.2 TRAJ6 CCR7 SNX20 ZNF831 TAS2R18P IVD CD3E TRAJ2
ZNF441 SLA PTPRC CORO1A PSTPIP1 RP11-893G17.4 RP13-104F24.3 EVL BTLA MYO7A TRBJ1-2 TRAJ3 TBC1D10C SASH3 SKAP1 KRTAP5-9 FMNL1 IL2RB NCKAP1L EP400 MTCO2P33 AC112229.1 ZNF426 TRAJ1 UNC13D
RP13-104F24.1 NBPF9 IKZF1 P2RY10 TRAJ4 DOCK2 TRAJ5 SEMA4D SH2D1A CCDC88C AP000641.1 TRBJ1-3 AC010150.1 TRAT1 TRBJ1-6 TRBJ1-4 CD5 RP11-689J19.1 PDP2 TPTE2 ATP5MC2P3 CCDC88B MAP4K1 RP11-383G10.3 TRBC2
DOCK8 SELPLG HSPE1P8 AC254995.1 SCML4 PTPRCAP MYO18A CARMIL2 RBL1 MYO1F LCK TRAC FRG1GP GPR174 SPIN3 JAK3 GVINP1 AP001052.1 TESPA1 CD247 PTH2R AC019185.2 EFCAB10 CD226 TSPOAP1
CD3D CTPS2 MTND1P30 SAXO5 ZNF160 RP11-686D22.10 LRRC37A7P HNRNPMP1 ATP2A3 IKZF3 NCR3 FAS RASGRP2 CD2 ANKRD44 TRAJ8 CTB-133G6.1 GAPDHP66 RP3-476K8.4 STK4 CLEC2D CASS4 CLOCK TRAJ25 GOLGA8EP
PLCB2 TRBJ1-5 RP1-223D17.1 E2F3P1 TIAM2 ACMSD VOPP1 RPS3AP12 TRGV4 TRAJ10 LAX1 TNFSF14 CD37 TRGJ1 TRGJ2 IL17REL CAMK4 KCNA3 P2RY8 TRBC1 WDFY4 AC108059.2 RP11-384K6.6 CDIN1 TRAJ36
TMEM236 TRAJ26 BCL2L14 TRPC4 ARL17B RP11-142I2.1 PLCL2 TMCO2 MRNIP CIITA FGD3 RP11-241M13.2 CFP KLHL6 GPRIN3 AAK1 SLAMF1 CD80 WDR74 RP11-959F10.5 ABCD2 DGKE ZNF667 RP11-815I22.1 TNFRSF4
AC013399.3 PSG1 VAV1 TNFSF8 ZNF528 TRAJ17 BIN2 CXCR3 LCP1 SEPTIN7P2 GOLGA8O KIR3DL2 ARHGAP45 ARHGAP9 RAD21 CCR8 BTBD7 KPNA4 POM121L10P ZNF354B OR6K1P RPS15AP38 ANTXRLP1 PARVG TRAJ12
RP11-283C24.2 FNBP1 TRAJ13 HMGB1P46 TRAJ33 HMGN2P23 ICOS KAT6B SEPTIN10P1 TRAJ14 PDCD1 RPS7P14 RFX1 SNRPEP7 CARINH RP11-158I9.1 TRAJ9 CDYL2 TRAJ28 TRAJ16 ECEL1P2 GNL2P1 ARHGAP25 RP11-161H23.8 SULT1C4
JAKMIP1 TIFAB RP11-379I19.2 CD52 TRAJ34 TRAJ37 TRAV8-4 AC090286.2 NRBF2P4 CYBC1 PPP1R16B RP3-468K18.5 CTHRC1P1 TRGC1 RNF213 RP11-321C24.4 RP11-515E23.1 TRAJ20 RP11-23J9.6 CGAS RP1-153P14.3 SRR SLFN13 RP11-377K22.2 RP11-536P16.2
SMC3 TRAJ19 DPEP2 ODCP TSPYL3 WDR4 RP5-1009N12.1 LIPA KRT18P24 GARIN3 IGHD3-3 SLC30A4 BIRC3 RP13-483F6.2 CHST12 SPATA33 ARHGAP30 RPSAP26 KCNA7 PHF12 RPL17P26 RP11-182J1.11 CYCSP10 CXCL9 TRBV26OR9-2

Transcription factor: TRERF1 (transcriptional regulating factor 1)
